Organism: Candida dubliniensis CD36
Source: Gene Ontology annotations
Aspect: molecular function
Evidence codes: IEA electronic annotation

Genes annotated directly (1):
- CD36_53820 (uncharacterized protein): enables, IEA

GO term: inositol oxygenase activity
Catalysis of the reaction: myo-inositol + O2 = D-glucuronate + H2O + H+.
Identifier: GO:0050113
Synonyms: myo-inositol oxygenase activity
Parent terms: is a monooxygenase activity; is a oxidoreductase activity, acting on single donors with incorporation of molecular oxygen
